regulation of satellite cell proliferation
Homo sapiens, Harmonizome dataset GO Biological Process Annotations 2015

Any process that modulates the frequency, rate or extent of satellite cell proliferation. (Gene Ontology, GO_0014842)

Link: http://amigo.geneontology.org/amigo/term/GO:0014842
Set type: biological process

Genes (8):
MYOG, SIX1, SIX5, ANGPT1, PAXBP1, CFLAR, FGF2, MSTN
